# Immune Reconstitution Syndrome

Organism: Homo sapiens
Source: Harmonizome dataset DisGeNET Gene-Disease Associations
Set type: disease
Association: gene-disease associations curated from genetic association studies
Measurement: genetic association by data aggregation from genome-wide association and other genetic association studies

Genes (7):
- CRP (C-reactive protein)
- IL18 (interleukin 18)
- RHOF (ras homolog family member F, filopodia associated)
- RNF34 (ring finger protein 34)
- SLC11A1 (solute carrier family 11 member 1)
- TNF (tumor necrosis factor)
- VDR (vitamin D receptor)

Link: https://www.disgenet.org/browser/0/1/0/C1096197
